# benzaldehyde

Organism: Homo sapiens
Source: DSigDB
Evidence: PubChem bioassay activity

Targets (1):
- ALDH1A1 (aldehyde dehydrogenase 1 family member A1): Potency 3.1623 uM
